# CD4+ T cell, Undefined

Organism: Mus musculus
Source: CellMarker 2.0
Tissue: Undefined
Condition: normal

Marker genes (25):
- AW112010 (expressed sequence AW112010): experiment (PMID 31457092)
- Cd27 (CD27 antigen): company (PMID )
- CD272: company (PMID )
- CD278: company (PMID )
- Cd28 (CD28 antigen): company (PMID )
- Cd3e (CD3 antigen, epsilon polypeptide): reported as CD3; company (PMID )
- Cd4 (CD4 antigen): company (PMID ); experiment (PMID 25662997)
- Cd40lg (CD40 ligand): reported as CD154; company (PMID )
- Cd44 (CD44 antigen): company (PMID )
- Cd5 (CD5 antigen): company (PMID )
- CD62: company (PMID )
- Cd69 (CD69 antigen): company (PMID )
- Cd7 (CD7 antigen): company (PMID )
- Ctla4 (cytotoxic T-lymphocyte-associated protein 4): company (PMID )
- Il2ra (interleukin 2 receptor, alpha chain): reported as CD25; company (PMID )
- Il7r (interleukin 7 receptor): reported as CD127; company (PMID )
- Izumor1: experiment (PMID 31457092)
- Lag3 (lymphocyte-activation gene 3): experiment (PMID 31457092)
- Ly6c1 (lymphocyte antigen 6 family member C1): experiment (PMID 25662997)
- Pdcd1 (programmed cell death 1): reported as PD-1; company (PMID )
- S100a11 (S100 calcium binding protein A11): experiment (PMID 31457092)
- Tnfrsf4 (tumor necrosis factor receptor superfamily, member 4): reported as CD134; company (PMID )
- Tnfrsf9 (tumor necrosis factor receptor superfamily, member 9): company (PMID )
- Tnfsf8 (tumor necrosis factor (ligand) superfamily, member 8): experiment (PMID 31457092)
- Tnrc6a (trinucleotide repeat containing 6a): experiment (PMID 34463618)

Cell Ontology: CL:0000624
Papers: Functional heterogeneity in the CD4+ T cell response to murine gamma-herpesvirus 68. Journal of immunology (Baltimore, Md. : 1950) 2015 (PMID 25662997) | Aging promotes reorganization of the CD4 T cell landscape toward extreme regulatory and effector phenotypes. Science advances 2019 (PMID 31457092) | Inducible and reversible inhibition of miRNA-mediated gene repression in vivo. eLife 2021 (PMID 34463618)
